microRNA set: elongin complex (GO:0070449)
Species: Mus musculus
Database: miEAA, GO Annotations indirect mature

microRNAs (2):
mmu-miR-17-5p mmu-miR-297a-5p
